Organism: Mus musculus
Source: miEAA, GO Annotations indirect mature

microRNAs (8):
mmu-miR-3069-5p, mmu-miR-340-5p, mmu-miR-1264-3p, mmu-miR-362-5p, mmu-miR-124-3p, mmu-miR-15a-5p, mmu-miR-5134-5p, mmu-miR-1958

microRNA set: kinetochore microtubule (GO:0005828)
